SPso4R
Caenorhabditis elegans, WormBase anatomy annotations

Socket of male copulatory spicule

Identifier: WBbt:0004948
Parent terms: is a SPsoR

Genes expressed here (1):
- dbl-1 (Protein dbl-1): WBPaper00003401
